Organism: Homo sapiens
Source: Harmonizome dataset DisGeNET Gene-Disease Associations
Set type: disease
Association: gene-disease associations curated from genetic association studies
Measurement: genetic association by data aggregation from genome-wide association and other genetic association studies

Genes (55):
CSF1R, CSH1, CISH, KDR, SLAMF7, POU5F1, BRAF, SALL4, LIF, CASP9, AKR1C3, SNAI3, AKR1E2, PAGE1, ERBB2, GPC3, PIWIL1, ALPG, DND1, ZNF354A, MYOZ2, CLSTN1, PAGE4, SOX2, DHDH,
JUP, ITPRID2, WT1, CCNB1, CSF3, FAT1, PRSS21, PIWIL4, PDGFRB, RET, TSPY1, NR5A1, AMH, SOX17, TSPY10, KIT, ZBTB16, AKR1C1, TP53, AFP, PARP1, GOLPH3, FLT3, DFFA, DMRT3,
GDF3, CSH2, TSPY3, NOTCH1, SMUG1

Gene list: Adult Germ Cell Tumor
Link: https://www.disgenet.org/browser/0/1/0/C3900101
